# Adenocarcinoma of lung (disorder)

Organism: Homo sapiens
Source: DisGeNET, curated associations
Class: Neoplastic Process

Associated genes (206):
- ALK: score 0.70; CGI, CTD; 8 papers
- BRAF: score 0.70; CGI, CTD; 2 papers
- EGFR: score 0.70; CGI, CTD; 2 papers
- KRAS: score 0.70; CGI, CTD; 5 papers
- ROS1: score 0.70; CGI, CTD; 1 papers
- STK11: score 0.70; CGI, CTD; 1 papers
- FGFR3: score 0.65; CGI, UNIPROT; 0 papers
- MAP2K1: score 0.65; CGI, CTD; 1 papers
- CTNNB1: score 0.50; CGI; 0 papers
- ERBB2: score 0.50; CGI; 0 papers
- HRAS: score 0.50; CTD; 1 papers
- MYC: score 0.50; CTD; 2 papers
- PIK3CA: score 0.50; CTD; 1 papers
- TP63: score 0.50; CTD; 1 papers
- CLPTM1L: score 0.46; CTD; 1 papers
- FGFR2: score 0.44; UNIPROT; 0 papers
- RAF1: score 0.43; UNIPROT; 0 papers
- NRAS: score 0.42; CGI; 0 papers
- BAP1: score 0.42; CTD; 1 papers
- APC (APC regulator of Wnt signaling pathway): score 0.41; CGI; 0 papers
- ARAF: score 0.41; CGI; 0 papers
- SOS1: score 0.41; CTD; 1 papers
- AHR: score 0.40; CTD; 1 papers
- AKT1: score 0.40; CGI; 0 papers
- ATM: score 0.40; UNIPROT; 0 papers
- EPHA5: score 0.40; UNIPROT; 0 papers
- ERCC1 (ERCC excision repair 1, endonuclease non-catalytic subunit): score 0.40; CTD; 1 papers
- TTF1: score 0.40; CTD; 1 papers
- TYMS: score 0.40; CTD; 1 papers
- KEAP1: score 0.40; UNIPROT; 0 papers
- EML4: score 0.40; CTD; 2 papers
- MAPK14: score 0.38; UNIPROT; 0 papers
- SFN: score 0.38; CTD; 1 papers
- OGG1 (8-oxoguanine DNA glycosylase): score 0.38; CTD; 1 papers
- SOX2: score 0.37; CTD; 1 papers
- KDR: score 0.36; UNIPROT; 0 papers
- XRCC5: score 0.36; CTD; 1 papers
- APEX1: score 0.35; CTD; 1 papers
- ENO1: score 0.35; CTD; 2 papers
- FOXO3: score 0.35; CTD; 1 papers
- FGFR4: score 0.34; UNIPROT; 0 papers
- SFTPC: score 0.34; CTD; 1 papers
- WNK1 (WNK lysine deficient protein kinase 1): score 0.34; UNIPROT; 0 papers
- ANXA1: score 0.33; CTD; 1 papers
- AQP4 (aquaporin 4): score 0.33; CTD; 1 papers
- CDKN2B: score 0.33; UNIPROT; 0 papers
- CREBBP (CREB binding lysine acetyltransferase): score 0.33; CTD; 1 papers
- HSPB1: score 0.33; CTD; 1 papers
- RPSA: score 0.33; CTD; 1 papers
- MLH1: score 0.33; CGI; 0 papers
- RPL36A: score 0.33; CTD; 1 papers
- SHMT1: score 0.33; CTD; 1 papers
- SOD2: score 0.33; CTD; 1 papers
- LATS2 (large tumor suppressor kinase 2): score 0.33; UNIPROT; 0 papers
- ANXA5: score 0.32; CTD; 1 papers
- ATR: score 0.32; UNIPROT; 0 papers
- CYP2A13: score 0.32; CTD; 1 papers
- EPHA3: score 0.32; UNIPROT; 0 papers
- GAPDH: score 0.32; CTD; 1 papers
- LDHA: score 0.32; CTD; 1 papers
- NUCLEOLIN: score 0.32; CTD; 1 papers
- NTRK2: score 0.32; UNIPROT; 0 papers
- RASA1: score 0.32; CTD; 1 papers
- TOP2A: score 0.32; CTD; 1 papers
- XPC: score 0.32; CTD; 2 papers
- TNFSF10: score 0.32; CTD; 1 papers
- APOBEC3B: score 0.32; CTD; 1 papers
- TNK2: score 0.32; UNIPROT; 0 papers
- ARG1: score 0.31; CTD; 1 papers
- KLF5: score 0.31; CTD; 1 papers
- MS4A1: score 0.31; CTD; 1 papers
- EP300: score 0.31; CTD; 1 papers
- EPHA8: score 0.31; UNIPROT; 0 papers
- ERN1: score 0.31; UNIPROT; 0 papers
- FASN: score 0.31; CTD; 1 papers
- FLT1: score 0.31; UNIPROT; 0 papers
- ARHGAP35: score 0.31; CTD; 1 papers
- HELLS: score 0.31; CTD; 1 papers
- HNRNPA1: score 0.31; CTD; 1 papers
- JUNB: score 0.31; CTD; 1 papers
- KCNJ4: score 0.31; CTD; 1 papers
- KPNA2: score 0.31; CTD; 1 papers
- LMNA: score 0.31; CTD; 1 papers
- NTRK3: score 0.31; UNIPROT; 0 papers
- DDR2: score 0.31; CTD; 1 papers
- PRKDC: score 0.31; UNIPROT; 0 papers
- RFC4: score 0.31; CTD; 1 papers
- RRM2 (ribonucleotide reductase regulatory subunit M2): score 0.31; CTD; 1 papers
- TK1: score 0.31; CTD; 1 papers
- TPI1 (triosephosphate isomerase 1): score 0.31; CTD; 1 papers
- TTN: score 0.31; UNIPROT; 0 papers
- NAA10: score 0.31; CTD; 1 papers
- ULK1: score 0.31; UNIPROT; 0 papers
- FASTK (Fas activated serine/threonine kinase): score 0.31; UNIPROT; 0 papers
- ERP29: score 0.31; CTD; 1 papers
- PRKD2: score 0.31; UNIPROT; 0 papers
- PSAT1: score 0.31; CTD; 1 papers
- GOLM1: score 0.31; CTD; 1 papers
- CMTR2: score 0.31; CTD; 1 papers
- MNX1-AS1: score 0.31; CTD; 1 papers
- AHCY: score 0.30; CTD; 1 papers
- ALB: score 0.30; CTD; 1 papers
- ALDOA: score 0.30; CTD; 1 papers
- ALOX5: score 0.30; CTD; 1 papers
- ALOX12B (arachidonate 12-lipoxygenase, 12R type): score 0.30; CTD; 1 papers
- APOA1 (apolipoprotein A1): score 0.30; CTD; 1 papers
- CAMK4: score 0.30; UNIPROT; 0 papers
- CAPG: score 0.30; CTD; 1 papers
- CSNK1E: score 0.30; UNIPROT; 0 papers
- EIF2B1: score 0.30; CTD; 1 papers
- FBL: score 0.30; CTD; 1 papers
- ACSL4: score 0.30; CTD; 1 papers
- XRCC6: score 0.30; CTD; 1 papers
- GART: score 0.30; CTD; 1 papers
- GNG11: score 0.30; CTD; 1 papers
- MSH6: score 0.30; CTD; 1 papers
- GUCY2F: score 0.30; UNIPROT; 0 papers
- HSD17B10: score 0.30; CTD; 1 papers
- HK1: score 0.30; CTD; 1 papers
- HK2: score 0.30; CTD; 1 papers
- HMGB2: score 0.30; CTD; 2 papers
- IMPDH2: score 0.30; CTD; 1 papers
- INSRR: score 0.30; UNIPROT; 0 papers
- EIF3E: score 0.30; CTD; 1 papers
- IRAK1: score 0.30; UNIPROT; 0 papers
- IRAK2: score 0.30; UNIPROT; 0 papers
- IPO5 (importin 5): score 0.30; CTD; 1 papers
- LMNB1: score 0.30; CTD; 1 papers
- MOS: score 0.30; UNIPROT; 0 papers
- MSH3: score 0.30; CTD; 1 papers
- RPL10A: score 0.30; CTD; 1 papers
- NEK1: score 0.30; UNIPROT; 0 papers
- NPM1: score 0.30; CTD; 1 papers
- PCBD1: score 0.30; CTD; 1 papers
- PPP3CA: score 0.30; CTD; 1 papers
- EIF2AK2 (eukaryotic translation initiation factor 2 alpha kinase 2): score 0.30; UNIPROT; 0 papers
- ALDH18A1: score 0.30; CTD; 1 papers
- RPL27A: score 0.30; CTD; 1 papers
- MRPL12: score 0.30; CTD; 1 papers
- RRM1: score 0.30; CTD; 1 papers
- SATB1: score 0.30; CTD; 1 papers
- SLC15A2: score 0.30; CTD; 1 papers
- SLC19A1: score 0.30; CTD; 1 papers
- SMARCC1: score 0.30; CTD; 1 papers
- SNRPG: score 0.30; CTD; 1 papers
- SRM: score 0.30; CTD; 1 papers
- AURKC (aurora kinase C): score 0.30; UNIPROT; 0 papers
- TF: score 0.30; CTD; 1 papers
- UCK2: score 0.30; CTD; 1 papers
- VAV1 (vav guanine nucleotide exchange factor 1): score 0.30; CTD; 1 papers
- CSRP3 (cysteine and glycine rich protein 3): score 0.30; CTD; 1 papers
- ANP32A: score 0.30; CTD; 1 papers
- H2BC4: score 0.30; CTD; 1 papers
- SLC4A4: score 0.30; CTD; 1 papers
- TNK1: score 0.30; UNIPROT; 0 papers
- PABPC4: score 0.30; CTD; 1 papers
- SUCLG2: score 0.30; CTD; 1 papers
- EIF2B4: score 0.30; CTD; 1 papers
- EIF2B5: score 0.30; CTD; 1 papers
- LATS1: score 0.30; UNIPROT; 0 papers
- SNORD22: score 0.30; CTD; 1 papers
- SLC4A7: score 0.30; CTD; 1 papers
- LMTK1 (lemur tail kinase 1): score 0.30; UNIPROT; 0 papers
- SLK: score 0.30; UNIPROT; 0 papers
- SGK2: score 0.30; UNIPROT; 0 papers
- RCL1: score 0.30; CTD; 1 papers
- NPM3: score 0.30; CTD; 1 papers
- TOMM40: score 0.30; CTD; 1 papers
- ATP5PD: score 0.30; CTD; 1 papers
- NOP56: score 0.30; CTD; 1 papers
- PLK2: score 0.30; UNIPROT; 0 papers
- NUDT21: score 0.30; CTD; 1 papers
- CCT5: score 0.30; CTD; 1 papers
- RRS1: score 0.30; CTD; 1 papers
- RPL13A: score 0.30; CTD; 1 papers
- PIGN: score 0.30; CTD; 1 papers
- TIMM10: score 0.30; CTD; 1 papers
- RPS6KC1: score 0.30; UNIPROT; 0 papers
- EIF2AK1: score 0.30; UNIPROT; 0 papers
- RPS6KA6: score 0.30; UNIPROT; 0 papers
- STK39: score 0.30; CTD; 1 papers
- BZW2: score 0.30; CTD; 1 papers
- RANGRF (RAN guanine nucleotide release factor): score 0.30; CTD; 1 papers
- POLR1D: score 0.30; CTD; 1 papers
- FKBP11: score 0.30; CTD; 1 papers
- TAOK3: score 0.30; UNIPROT; 0 papers
- TRIM33: score 0.30; UNIPROT; 0 papers
- NOP58: score 0.30; CTD; 1 papers
- GAR1: score 0.30; CTD; 1 papers
- STRBP: score 0.30; CTD; 1 papers
- SCYL2: score 0.30; UNIPROT; 0 papers
- PPAN: score 0.30; CTD; 1 papers
- PAK5: score 0.30; UNIPROT; 0 papers
- SRR: score 0.30; CTD; 1 papers
- GNPNAT1: score 0.30; CTD; 1 papers
- MRPS5: score 0.30; CTD; 1 papers
- IPO4: score 0.30; CTD; 1 papers
- GRWD1: score 0.30; CTD; 1 papers
- DOT1L: score 0.30; CTD; 1 papers
- MYO18B: score 0.30; UNIPROT; 0 papers
- PSKH2: score 0.30; UNIPROT; 0 papers
- SFXN1: score 0.30; CTD; 1 papers
- TAF1L: score 0.30; UNIPROT; 0 papers
- TRPM6: score 0.30; UNIPROT; 0 papers
- KSR2: score 0.30; UNIPROT; 0 papers
- MAP3K15 (mitogen-activated protein kinase kinase kinase 15): score 0.30; UNIPROT; 0 papers

UMLS: C0152013
